# hsa-miR-4512

Organism: Homo sapiens
Source: Harmonizome dataset TargetScan Predicted Conserved microRNA Targets
Set type: microRNA
Association: target gene-microRNA associations predicted using conserved miRNA seed sequences
Measurement: association by computational motif search

Genes (133):
ENOX2, TRIP12, HYOU1, ALG9, GNG2, CPT1A, C11orf58, CNBP, DPF2, ZNF24, H4C11, H4C9, PBRM1, CTXN2, PCNX3, H4C12, H4C6, H4C8, PPARGC1B, CAMKV, ZNFX1, CERCAM, ZDHHC5, H4C3, FAM53C,
PPP1R13B, MSR1, H4C1, APLN, H4C16, ABL2, PTPRD, H4C5, ATXN7L3, H2AX, TSPAN31, ATF1, GPR173, VPS36, BCAS3, RFX5, PTMA, PROX1, H4C13, GLYR1, TIFAB, ABI2, MSL1, VANGL2, EDNRA,
NR1I2, LIN28A, USP2, AGBL5, ZNF521, CLTC, XPR1, HECTD4, ACP7, FAM220A, CAPN5, NAGS, DNAJC27, DDTL, REPIN1, MMAB, BDH2, E2F2, ARHGAP36, ZFYVE1, TMEM106A, DDX3X, C1QL4, DNMBP, IMPA2,
WASHC4, PEAR1, ADCYAP1, SPACA4, LPCAT3, PSMD8, OTUB1, CBX5, YKT6, NPAS4, SENP1, IRAG1, KMT2C, KRI1, FOXD2, ELOVL3, IKZF2, WWP2, EHMT2, SCAMP5, SEMA3B, OSGIN1, SORCS3, UBTF, KIF17,
CLCF1, BSDC1, BRWD3, DRD2, SC5D, TMEM63C, ZFTA, CEBPA, SARM1, TTBK1, RIMOC1, SBNO1, WDR81, RANBP10, SPNS2, ADCYAP1R1, SRC, LZTS1, ITCH, SHANK2, MOCS1, MARK2, MSI1, TAL1, MAPK14,
ZNHIT6, GATAD2B, NPTXR, SLC22A3, KCNIP3, GRIK3, ZNRF1, WASF2

Link: http://www.targetscan.org/cgi-bin/targetscan/vert_70/targetscan.cgi?mirg=hsa-miR-4512
